carotenoid transport (GO:0046867)
Mus musculus, miEAA, GO Annotations indirect mature

microRNAs (1):
mmu-miR-124-3p
